Organism: Homo sapiens
Source: Human Protein Atlas

Genes (348):
PCDH9, PAK6, BEND3, SLC26A9, TMC5, BEX2, ENTPD3, KRTCAP3, GALNT3, IFNLR1, RAB17, LRP2BP, ZNF750, MALL, SFTPA1, LARGE2, WFDC2, FUT3, MET, SLC6A14, TTN, PCDHAC1, C3orf52, FHDC1, FDFT1,
MAP3K21, HOOK1, ESYT3, LPCAT3, SPINK5, SFRP5, TLCD4, ACSS2, SHISA2, ANK3, SDR16C5, INPP5J, BICDL2, HMGCR, YTHDF2, SGPP2, PLA2G3, SFTPB, CAPN12, CRTAC1, EML5, SLC16A5, EHF, TPD52, BMP3,
TMEM265, CA2, NAPSA, ACADL, HOMER2, F3, CACNB1, PIGR, GKN2, RAB25, CDH1, SLC29A2, KSR2, PTPN13, ARHGEF38, LAD1, BLACAT1, NHSL3, COL11A1, MLPH, PCLO, ARMC9, TMEM87A, PIP5K1B, NKX2-1,
FOXA3, LIPH, NCMAP, MBIP, CLINT1, S100A14, NR0B2, PRTG, CEP70, ETV5, KCNK1, LRRC36, LPCAT1, CDS1, ACAT2, NPFFR1, PKP3, LRRK2, PRSS8, HAS3, GOLT1A, MFSD2A, FMO5, SCIN, CCDC141,
FGFR2, LRATD2, SYNE4, SLC22A3, SECISBP2L, ARFGEF3, IL20RA, GANC, ARHGEF16, MT-ND5, TMEM243, ERBB3, IRX3, SYNDIG1L, GRM3, TTC39A, PLEKHA7, DRAM1, DHCR24, ADK, MT-ND6, TMC4, CDCA7L, AHCYL2, SHH,
CFTR, ESRP1, MAP7, ESRP2, CXCL17, PLIN5, HHIP, ADCY8, PRSS22, PDP2, SACK1H, ACTR3C, GSTO2, PCSK2, TOX, MPP7, ILDR1, RASEF, MPZL2, USP44, TRIM71, CAMSAP3, KCTD14, MAP3K15, MTUS1,
TMEM41A, ITPR3, EPCAM, DHCR7, ATP2C2, LEMD1, TLCD1, TMEM63B, GRHL2, ICA1, ANKRD28, DMBT1, ENOSF1, CAPN8, CLTRN, C1orf226, LRRC31, MLXIPL, WNT4, KCNK5, HNF1B, REN, SLC34A2, AGBL1, LRP2,
CPB2, TANC2, CD38, F11, FREM2, SLPI, PLS1, MYO5C, CSF2, APOH, C16orf89, C1orf210, PCSK9, ATP1A1, LRRC8E, CCNJL, ABCD3, CLDN7, BTBD9, PEBP4, NRGN, LMTK3, ACOXL, TFAP2C, ARSL,
ADGRV1, DSG2, ADGRF1, SFTPD, KCNJ15, ITGB6, CYP51A1, SQLE, SFTA2, ZNF165, ATP1B1, GCNT2, MAL2, MARVELD3, DNAH14, LSR, FASN, ELFN2, CACNB4, AGR2, P3H2, MID1IP1, MUC1, RHOBTB2, MATCAP2,
CISH, TACC2, SCNN1A, ATP8A1, LRAT, KDF1, PPP1R14C, NECAB1, ABCC4, KCNC3, PLA2G4F, ARHGAP8, FOXA1, CHIA, ASL, FUT6, KLF5, VWA2, PTPRU, SLC46A2, PPP4R4, WIF1, KISS1, TMEM163, FA2H,
HMGCS1, PCP4L1, MSMO1, CCNYL1, ACADSB, RNF43, FLRT3, ERICH2, PFKFB2, PGCKA1, ACACA, STARD10, KCNG3, BSPRY, LHFPL3, PRKAB1, TMPRSS2, ARSD, USP54, RADX, TMEM45B, DMKN, CNKSR1, LAMP3, PLA2G1B,
B4GALNT3, TMEM92, AP1M2, CRB3, SDC4, SELENBP1, NECTIN4, MUCL3, AQP3, TJP3, PITPNM3, MAP3K9, ROS1, ATP11A, SFTPA2, RAB27B, TMEM41B, SFTPC, FOXA2, LANCL3, MRPL14, HPN, ABCC6, WNT7B, SOWAHB,
SCN1A, CDKL2, SACK1E, SLCO4C1, MUC21, WWC1, EDEM1, PTPN3, TSPAN3, HOXD1, RAP1GAP, SGMS2, AADAC, CACNA2D2, C4BPA, PON3, PCDH20, PLCH1, CYP2C18, SREBF2, IDI1, FZD5, PARM1, XBP1, NRTN,
SLC22A31, SLC6A20, RIMS4, RNF145, MTRR, CTXND1, POU2F3, SPINT1, CTSH, DUOX1, SNX25, TMEM125, SYT3, FGFBP1, ELAPOR2, IRX5, PPP1R1B, ZNF385B, SNX30, PRRG2, CBLC, LNX2, CLDN4

Gene class: Lung - Alveolar cells type 2 (cell type enriched in tissue)
